Gene list: Uterus-b Cell
Species: Homo sapiens
Database: Enrichr library Tabula Sapiens
Set type: marker genes of a cell type
Resource: https://tabula-sapiens-portal.ds.czbiohub.org/

Genes (101):
- ACTG1 (actin gamma 1)
- B2M (beta-2-microglobulin)
- CD74 (CD74 molecule)
- CYBA (cytochrome b-245 alpha chain)
- EEF1A1 (eukaryotic translation elongation factor 1 alpha 1)
- EEF1B2 (eukaryotic translation elongation factor 1 beta 2)
- EIF1 (eukaryotic translation initiation factor 1)
- FAU (FAU ubiquitin like and ribosomal protein S30 fusion)
- FTH1 (ferritin heavy chain 1)
- FTL (ferritin light chain)
- H1-10 (H1.10 linker histone)
- H3-3B (H3.3 histone B)
- HERPUD1 (homocysteine inducible ER protein with ubiquitin like domain 1)
- HLA-A (major histocompatibility complex, class I, A)
- HLA-B (major histocompatibility complex, class I, B)
- HLA-DRA (major histocompatibility complex, class II, DR alpha)
- HSP90AA1 (heat shock protein 90 alpha family class A member 1)
- HSPA1A (heat shock protein family A (Hsp70) member 1A)
- IGLL5 (immunoglobulin lambda like polypeptide 5)
- JCHAIN (joining chain of multimeric IgA and IgM)
- JUN (Jun proto-oncogene, AP-1 transcription factor subunit)
- JUND (JunD proto-oncogene, AP-1 transcription factor subunit)
- MT-ATP6 (mitochondrially encoded ATP synthase 6)
- MT-CO1 (mitochondrially encoded cytochrome c oxidase I)
- MT-CO2 (mitochondrially encoded cytochrome c oxidase II)
- MT-CO3 (mitochondrially encoded cytochrome c oxidase III)
- MT-CYB (mitochondrially encoded cytochrome b)
- MT-ND3 (mitochondrially encoded NADH dehydrogenase 3)
- MT-ND4 (mitochondrially encoded NADH dehydrogenase 4)
- MZB1 (marginal zone B and B1 cell specific protein)
- NACA (nascent polypeptide associated complex subunit alpha)
- NFKBIA (NFKB inhibitor alpha)
- PTMA (prothymosin alpha)
- RPL10A (ribosomal protein L10a)
- RPL11 (ribosomal protein L11)
- RPL12 (ribosomal protein L12)
- RPL13A (ribosomal protein L13a)
- RPL14 (ribosomal protein L14)
- RPL15 (ribosomal protein L15)
- RPL18 (ribosomal protein L18)
- RPL18A (ribosomal protein L18a)
- RPL19 (ribosomal protein L19)
- RPL21 (ribosomal protein L21)
- RPL23A (ribosomal protein L23a)
- RPL26 (ribosomal protein L26)
- RPL27A (ribosomal protein L27a)
- RPL28 (ribosomal protein L28)
- RPL29 (ribosomal protein L29)
- RPL3 (ribosomal protein L3)
- RPL30 (ribosomal protein L30)
- RPL32 (ribosomal protein L32)
- RPL34 (ribosomal protein L34)
- RPL35 (ribosomal protein L35)
- RPL35A (ribosomal protein L35a)
- RPL36 (ribosomal protein L36)
- RPL37 (ribosomal protein L37)
- RPL37A (ribosomal protein L37a)
- RPL39 (ribosomal protein L39)
- RPL41 (ribosomal protein L41)
- RPL5 (ribosomal protein L5)
- RPL6 (ribosomal protein L6)
- RPL7A (ribosomal protein L7a)
- RPL8 (ribosomal protein L8)
- RPL9 (ribosomal protein L9)
- RPLP1 (ribosomal protein lateral stalk subunit P1)
- RPLP2 (ribosomal protein lateral stalk subunit P2)
- RPS11 (ribosomal protein S11)
- RPS13 (ribosomal protein S13)
- RPS14 (ribosomal protein S14)
- RPS15 (ribosomal protein S15)
- RPS15A (ribosomal protein S15a)
- RPS16 (ribosomal protein S16)
- RPS18 (ribosomal protein S18)
- RPS19 (ribosomal protein S19)
- RPS2 (ribosomal protein S2)
- RPS21 (ribosomal protein S21)
- RPS23 (ribosomal protein S23)
- RPS24 (ribosomal protein S24)
- RPS25 (ribosomal protein S25)
- RPS26 (ribosomal protein S26)
- RPS27 (ribosomal protein S27)
- RPS27A (ribosomal protein S27a)
- RPS28 (ribosomal protein S28)
- RPS29 (ribosomal protein S29)
- RPS3 (ribosomal protein S3)
- RPS3A (ribosomal protein S3A)
- RPS4X (ribosomal protein S4 X-linked)
- RPS5 (ribosomal protein S5)
- RPS6 (ribosomal protein S6)
- RPS7 (ribosomal protein S7)
- RPS8 (ribosomal protein S8)
- RPS9 (ribosomal protein S9)
- RPSA (ribosomal protein SA)
- SERF2 (small EDRK-rich factor 2)
- SSR4 (signal sequence receptor subunit 4)
- TMSB10 (thymosin beta 10)
- TMSB4X (thymosin beta 4 X-linked)
- TPT1 (tumor protein, translationally-controlled 1)
- TSC22D3 (TSC22 domain family member 3)
- UBA52 (ubiquitin A-52 residue ribosomal protein fusion product 1)
- VIM (vimentin)
